SMAD3 (SMAD family member 3)
Homo sapiens, ChEA3 tissue library, hematopoietic

Content: genes co-expressed with the factor in samples of this tissue

Co-expressed genes (300):
RPS10P21, PPIHP1, RPL23AP51, RP4-800G7.3, CTD-2525I3.8, PHB1P21, AGPAT4, SP7, RP11-277I20.3, ENKUR, CIC, RP11-263K19.8, NSRP1P1, RP11-290H9.2, NDRG1, GPR171, PTH1R, CIB3, NSMF, ELK1, PDCD1, ESYT2, PPP1R16B, RTP5, PLEC,
OR7E104P, FOSL2, BRD2, ZFP69, SLC35B2, GNA12, ERF, IZUMO4, SBF1, STT3B, MEF2D, GRINA, KRT18P21, RALGDS, NCAM2, CHMP4B, TBC1D14, RP11-188C12.2, RARA, RAPGEF1, ME1, PLEKHM2, FBRS, DGKD, CSNK1D,
SKI, ALX3, MAP2K1, KDM5C, LEMD2, ELF4, MTCH1, AC006195.2, MAPK8IP3, RASA3, RP11-95J11.1, HK2, FLNA, MYH9, AC069257.6, FMNL1, MAPK7, SBNO2, TGFB1, NCOR2, SLCO4A1, ATP2A2, LCNL1, PPM1E, ATN1,
ARL8A, TAMALIN, PCDH10, PFKFB3, AHNAK, CALML6, LENG8, KDM6B, PIM3, ZFAND3, KMT2D, KIFC2, CLASRP, AC093166.4, REXO1, HLA-B, EDIL3, SORCS2, TPT1, ABHD17A, PRR12, ULK1, SH3RF3, VAV2, AC087762.1,
SLC9A8, METRNL, SRC, UROC1, KLF13, PABPC1, ZNF513, HELZ2, TMEM259, ANAPC2, SEPTIN9, INSM1, LIG3, PER1, SH3BP2, CTD-2135J3.4, SUN2, TNFAIP3, DENND3, CYTH1, MAP7D1, ACTN4, ARHGEF2, LYN, CNOT3,
HNRNPUL1, PLEKHO1, DDX39B, DCAF15, CDKN1B, PLXNB2, MARK2, CRTC2, CASTOR2, SRRM2, EZR, TESK1, GAS7, MIDN, CLSTN1, ISY1-RAB43, MTSS2, XAB2, CXCL8, GDI1, TRAF4, PTGER4, FAM53B, HNRNPH1P2, BNIP3P42,
ZFP36L1, MMRN1, ETS2, ECM1, DIAPH1, ARHGEF17, MEGF10, EMD, RP11-1212A22.1, PREX1, FURIN, ABL1, PPP1R18, LSM14B, ASTL, RP11-958N24.1, BCL3, BNIP3P13, P4HA1, XIRP1, GAL3ST2, MAPKAPK2, RAP1GAP2, INPPL1, CH507-42P11.8,
THBS1, XYLT1, TLE5, PKD1P1, PARP10, TTYH3, FZR1, KDM5D, ACTG1P22, CSNK1G2, PXDN, RP11-336N8.2, USP19, PPP1R9B, NFKB2, RAB35, FBRSL1, SPSB1, VIM, DUSP8, VPS37D, SLC6A6, DNAJB2, DLG4, PBX2,
SNN, RP11-566K11.2, CDK16, ZNF316, LAPTM5, AJM1, OGFRL1, APP, ACVR1B, TSC22D3, MSN, MAP1A, OGFR, NUMA1, PPP1R15A, CDX1, LGALS1, DOT1L, CHD3, PPP3R1, ST3GAL1, P2RX5, ZNF727, CHST11, RNF166,
LMF2, FSCN2, PRR7, RBL2, ARHGEF1, RARG, PTK2B, WDR45B, PRRC2A, NOS2, ZYX, KLF9, TNIP1, HDAC5, DYNC1H1, CXCR4, MGAT4B, FAM168A, PIP5K1C, ZNF474, KLF6, UBALD2, ABCA3, NPEPL1, PLXNA1,
LTBP4, BHLHE40, DAGLA, ATXN7L3, PERM1, LMNA, RP11-5A19.5, LIMD2, DKK2, XKR8, GRK2, MED13L, SRCAP, RIN3, DLST, SAP30, ACAP3, SORBS3, IQSEC1, AC015688.3, MRTFA, JUNB, PTPRU, NCAM1, FAM91A1,
MYO1C, RP11-343C2.11, HLA-C, FGFRL1, EIF4H, PHF1, ARHGEF34P, SYN1, RPL39P33, CYTH3, TYW2, ZMIZ2, ZDHHC8, BCL9L, MYO9B, SCAF1, BTG1, PTTG1IP, CSPG4, SNX9, RP5-860F19.8, TIMP2, PHLDA1, USF2, CRIP2
